Organism: Homo sapiens
Source: Harmonizome dataset GO Molecular Function Annotations 2023
Set type: molecular function
Association: gene-molecular function associations from curated gene annotations
Measurement: association by literature curation

Genes (15):
DCPS, EXOSC8, EXOSC9, CNOT6, CNOT7, ZC3H12A, EXOSC4, EXOSC3, EXOSC10, EXOSC6, EXOSC5, EXOSC2, EXOSC7, DCP2, EXOSC1

Gene list: RNA exonuclease activity
Catalysis of the sequential cleavage of mononucleotides from a free 5' or 3' terminus of an RNA molecule. (Gene Ontology, GO_0004532)
Link: http://amigo.geneontology.org/amigo/term/GO:0004532
